# GO0007096 regulation of exit from mitosis

Organism: Homo sapiens
Source: miEAA, miRWalk GO mature

microRNAs (19):
hsa-miR-424-5p, hsa-miR-98-5p, hsa-miR-149-5p, hsa-miR-484, hsa-miR-122-5p, hsa-miR-615-3p, hsa-miR-7-5p, hsa-miR-151a-5p, hsa-miR-29c-3p, hsa-miR-340-5p, hsa-miR-503-5p, hsa-miR-215-5p, hsa-miR-34a-5p, hsa-miR-192-5p, hsa-miR-222-3p, hsa-miR-193b-3p, hsa-miR-16-5p, hsa-miR-183-5p, hsa-miR-18a-3p
